Organism: Caenorhabditis elegans
Source: WormBase phenotype annotations (part 4 of 7)

Genes whose perturbation gives this phenotype, continued:
- Y57G11C.31: (RNAi) WBPaper00029258
- B0464.6: (RNAi) WBPaper00005654; (RNAi) WBPaper00006395
- C17G10.13 (THAP-type domain-containing protein): (RNAi) WBPaper00005453
- H14A12.3: (RNAi) WBPaper00005736
- mrps-18C: (RNAi) WBPaper00005654
- rad-54.B: (RNAi) WBPaper00024925
- F14F9.4 (IBR domain-containing protein): (RNAi) WBPaper00037682
- szy-2: (RNAi) WBPaper00024925
- R10H10.4: (RNAi) WBPaper00005654
- his-6: (RNAi) WBPaper00006395; (RNAi) WBPaper00025054
- his-61: (RNAi) WBPaper00024497; (RNAi) WBPaper00025054; (RNAi) WBPaper00029258
- mml-1: (RNAi) WBPaper00029258
- pcf-11: (RNAi) WBPaper00004403; (RNAi) WBPaper00005654; (RNAi) WBPaper00006395; 2 more
- ifb-1: (RNAi) WBPaper00004761; (RNAi) WBPaper00006395; (RNAi) WBPaper00025054; 2 more
- F49E8.6: (RNAi) WBPaper00036429
- C15C8.4: (RNAi) WBPaper00044312
- let-28: (allele) WB:WBVar00089008
- rml-5: (RNAi) WBPaper00025054
- F42A8.1: (RNAi) WBPaper00005654
- lon-1: (RNAi) WBPaper00004651
- kbp-4: (RNAi) WBPaper00024437
- ran-2: (RNAi) WBPaper00004403; (RNAi) WBPaper00025054; (RNAi) WBPaper00005637
- aptf-4: (RNAi) WBPaper00005654; (RNAi) WBPaper00025054
- rpl-18A (Large ribosomal subunit protein eL20): (RNAi) WBPaper00004540; (RNAi) WBPaper00006395; (RNAi) WBPaper00025054
- F44E5.1: (RNAi) WBPaper00029258
- kbp-2: (RNAi) WBPaper00024437
- rac-2: (RNAi) WBPaper00005004
- prmt-5: (RNAi) WBPaper00025054
- ZK856.11: (RNAi) WBPaper00024925
- R13A5.7: (RNAi) WBPaper00036429
- nfu-1: (RNAi) WBPaper00004651
- hsp-90: (RNAi) WBPaper00004540
- 21ur-7788: (allele) WBPaper00035598
- top-1: (RNAi) WBPaper00024925
- F29G6.1: (RNAi) WBPaper00004651
- tir-1: (RNAi) WBPaper00029258
- srh-11: (RNAi) WBPaper00005654
- cyp-13A8: (RNAi) WBPaper00005654
- npl-4.1: (RNAi) WBPaper00005599; (RNAi) WBPaper00005654; (RNAi) WBPaper00006395; 2 more
- unc-61: (RNAi) WBPaper00024200
- str-81: (RNAi) WBPaper00006395
- let-421: (allele) WBPaper00001474; (allele) WB:WBVar00241796
- pfd-5 (putative prefoldin subunit 5): (RNAi) WBPaper00004403; (RNAi) WBPaper00005654; (RNAi) WBPaper00006395; 1 more
- klp-16: (allele) WBPaper00053040; (RNAi) WBPaper00004402; (RNAi) WBPaper00004540; 7 more
- lst-1: (RNAi) WBPaper00024497
- T20B12.7: (RNAi) WBPaper00005654
- mccc-2: (RNAi) WBPaper00024497
- hbl-1: (RNAi) WBPaper00005654; (RNAi) WBPaper00006395; (RNAi) WBPaper00003392
- src-2: (RNAi) WBPaper00029258
- col-184: (RNAi) WBPaper00027756
- mrpl-19: (RNAi) WBPaper00025054; (RNAi) WBPaper00064339
- pafo-1 (RNA polymerase II-associated factor 1 homolog): (RNAi) WBPaper00005654; (RNAi) WBPaper00006395; (RNAi) WBPaper00024497; 2 more
- suf-1: (RNAi) WBPaper00004651; (RNAi) WBPaper00005599; (RNAi) WBPaper00025054
- attf-3: (RNAi) WBPaper00004403; (RNAi) WBPaper00025054
- gtf-2H3: (RNAi) WBPaper00004403; (RNAi) WBPaper00005599; (RNAi) WBPaper00025054
- Y47G6A.31: (RNAi) WBPaper00025054
- cya-1: (RNAi) WBPaper00025054
- rad-9: (allele) WBPaper00000565
- ssl-1: (RNAi) WBPaper00025054; (RNAi) WBPaper00013412
- Y47D3A.20: (RNAi) WBPaper00004651
- pash-1: (allele) WBPaper00041677; (RNAi) WBPaper00005599
- psf-3: (RNAi) WBPaper00005654; (RNAi) WBPaper00006395; (RNAi) WBPaper00024497; 1 more
- clec-222: (RNAi) WBPaper00004651
- mrps-5: (RNAi) WBPaper00005654; (RNAi) WBPaper00006395; (RNAi) WBPaper00025054
- nhr-8: (RNAi) WBPaper00027756
- mig-10: (RNAi) WBPaper00006395
- npp-7: (RNAi) WBPaper00004402; (RNAi) WBPaper00006395; (RNAi) WBPaper00025054; 2 more
- bli-1: (RNAi) WBPaper00004651
- unc-52: (allele) WB:WBVar00274941; (RNAi) WBPaper00004651; (RNAi) WBPaper00005654; 3 more
- 21ur-6759 (ncRNA): (allele) WBPaper00032244
- apl-1: (allele) WBPaper00040923; (allele) WB:WBVar00249433; (RNAi) WBPaper00056424
- cul-2: (RNAi) WBPaper00004651; (RNAi) WBPaper00004403; (RNAi) WBPaper00024497; 1 more
- gsy-1 (Glycogen): (RNAi) WBPaper00005654; (RNAi) WBPaper00025054
- klc-1 (Kinesin light chain): (RNAi) WBPaper00005599; (RNAi) WBPaper00005486; (RNAi) WBPaper00025176; 1 more
- uri-1: (RNAi) WBPaper00004402; (RNAi) WBPaper00005599; (RNAi) WBPaper00006395; 2 more
- kin-4: (RNAi) WBPaper00027756
- stau-1: (RNAi) WBPaper00024200
- nra-4: (RNAi) WBPaper00044312
- F13C5.1: (RNAi) WBPaper00025054
- gsox-1: (RNAi) WBPaper00004651
- Y18D10A.29: (RNAi) WBPaper00004651; (RNAi) WBPaper00024497; (RNAi) WBPaper00026924
- cap-2: (RNAi) WBPaper00005654; (RNAi) WBPaper00024497; (RNAi) WBPaper00025054; 2 more
- ufd-1: (RNAi) WBPaper00005599; (RNAi) WBPaper00005654; (RNAi) WBPaper00006395; 4 more
- pgm-1: (RNAi) WBPaper00024925
- chl-1: (RNAi) WBPaper00005599
- pat-2: (RNAi) WBPaper00027756
- gpa-12: (RNAi) WBPaper00006266
- imb-2: (RNAi) WBPaper00005654; (RNAi) WBPaper00006395; (RNAi) WBPaper00024497; 1 more
- gsp-1: (RNAi) WBPaper00006395
- K08E3.11: (RNAi) WBPaper00004651; (RNAi) WBPaper00004403; (RNAi) WBPaper00025054
- ads-1: (RNAi) WBPaper00025054
- tsn-1: (RNAi) WBPaper00027756
- ZC8.6: (RNAi) WBPaper00024244
- laat-1 (Lysosomal amino acid transporter 1): (allele) WBPaper00041321
- him-6: (allele) WBPaper00000179
- Y65B4BR.12: (RNAi) WBPaper00024497; (RNAi) WBPaper00024925
- Y27F2A.11: (RNAi) WBPaper00006395
- cox-5A: (RNAi) WBPaper00005654; (RNAi) WBPaper00006395; (RNAi) WBPaper00024497
- dbr-1: (RNAi) WBPaper00005599
- dnj-18: (RNAi) WBPaper00004651
- tbb-2: (RNAi) WBPaper00004403; (RNAi) WBPaper00006395; (RNAi) WBPaper00025054; 3 more
- nuo-2: (RNAi) WBPaper00004402; (RNAi) WBPaper00004651; (RNAi) WBPaper00006395; 2 more
- skr-2: (RNAi) WBPaper00004402; (RNAi) WBPaper00005599; (RNAi) WBPaper00006395; 6 more
- rsp-7: (RNAi) WBPaper00005654; (RNAi) WBPaper00006395; (RNAi) WBPaper00025054
- ZK858.5: (RNAi) WBPaper00004651
- cytb-5.2: (RNAi) WBPaper00024497; (RNAi) WBPaper00025054; (RNAi) WBPaper00029258
- cpsf-3: (RNAi) WBPaper00004651; (RNAi) WBPaper00025054
- vha-10 (putative V-type proton ATPase subunit G): (RNAi) WBPaper00004402; (RNAi) WBPaper00006395; (RNAi) WBPaper00064339
- gldi-10: (RNAi) WBPaper00006395
- rrn-1.1: (RNAi) WBPaper00004540
- rps-17: (RNAi) WBPaper00004402; (RNAi) WBPaper00025054; (RNAi) WBPaper00064339
- npp-15: (RNAi) WBPaper00005599; (RNAi) WBPaper00006202
- pms-2 (Mismatch repair endonuclease PMS2): (RNAi) WBPaper00005599
- rpl-24: (RNAi) WBPaper00004402; (RNAi) WBPaper00006395; (RNAi) WBPaper00025054
- epi-1: (RNAi) WBPaper00032026; (RNAi) WBPaper00037682
- fzo-1: (RNAi) WBPaper00006395
- csb-1: (RNAi) WBPaper00005346
- mir-8195: (RNAi) WBPaper00004651
- rad-50 (DNA repair protein rad-50;Zinc-hook domain-containing protein): (RNAi) WBPaper00005599
- mdt-22: (RNAi) WBPaper00006395; (RNAi) WBPaper00025054; (RNAi) WBPaper00024925
- puf-11: (RNAi) WBPaper00004540; (RNAi) WBPaper00004769; (RNAi) WBPaper00025054
- unc-17: (allele) WB:WBVar01473877
- cor-1: (RNAi) WBPaper00044312
- iscu-1: (RNAi) WBPaper00006395; (RNAi) WBPaper00025054
- acs-20: (RNAi) WBPaper00040722; (RNAi) WBPaper00045573
- tag-307: (RNAi) WBPaper00004403; (RNAi) WBPaper00025054
- wip-1: (RNAi) WBPaper00027006
- mrpl-22: (RNAi) WBPaper00024925; (RNAi) WBPaper00029258
- gars-1: (RNAi) WBPaper00004651; (RNAi) WBPaper00004403; (RNAi) WBPaper00005654; 2 more
- his-43: (RNAi) WBPaper00006395
- pgap-1: (RNAi) WBPaper00005599
- zim-3: (RNAi) WBPaper00005599
- gly-5: (RNAi) WBPaper00004403
- adss-1: (RNAi) WBPaper00004651; (RNAi) WBPaper00005654; (RNAi) WBPaper00006395; 1 more
- xrn-2: (RNAi) WBPaper00005654; (RNAi) WBPaper00006395
- R08F11.1: (RNAi) WBPaper00024200; (RNAi) WBPaper00044312
- ned-8: (RNAi) WBPaper00004363; (RNAi) WBPaper00031605; (RNAi) WBPaper00064339
- nhr-86: (RNAi) WBPaper00004651
- ooc-3: (RNAi) WBPaper00025054; (RNAi) WBPaper00024925
- scly-1: (RNAi) WBPaper00006395
- idha-1: (RNAi) WBPaper00004402; (RNAi) WBPaper00006395; (RNAi) WBPaper00025054; 1 more
- B0513.t1: (RNAi) WBPaper00005194
- F45E12.5: (RNAi) WBPaper00004651; (RNAi) WBPaper00025054; (RNAi) WBPaper00036429
- let-344: (allele) WBPaper00004174
- Y59A8A.8: (RNAi) WBPaper00004651; (RNAi) WBPaper00029258
- snu-13: (RNAi) WBPaper00005654; (RNAi) WBPaper00004769; (RNAi) WBPaper00006395; 1 more
- anr-22: (RNAi) WBPaper00036429
- hus-1: (allele) WBPaper00005597
- enol-1 (Enolase): (RNAi) WBPaper00004540; (RNAi) WBPaper00005654; (RNAi) WBPaper00025054
- cdc-25.2 (M-phase inducer phosphatase;M-phase inducer phosphatase cdc-25.2): (allele) WBPaper00001474; (allele) WBPaper00046507; (RNAi) WBPaper00005654; 2 more
- eif-3.B: (RNAi) WBPaper00024497; (RNAi) WBPaper00025054
- F28C6.11: (RNAi) WBPaper00005654; (RNAi) WBPaper00006395; (RNAi) WBPaper00025054
- egl-8: (RNAi) WBPaper00027756; (RNAi) WBPaper00024200
- lem-4: (RNAi) WBPaper00025054
- vha-4: (RNAi) WBPaper00005654; (RNAi) WBPaper00006395; (RNAi) WBPaper00004341
- duo-1: (allele) WB:WBVar00249956; (RNAi) WBPaper00029258
- ekl-1: (RNAi) WBPaper00004402; (RNAi) WBPaper00004651; (RNAi) WBPaper00004403; 4 more
- R151.13: (RNAi) WBPaper00004403; (RNAi) WBPaper00006395; (RNAi) WBPaper00025054
- sqv-5 (Chondroitin sulfate synthase sqv-5;Hexosyltransferase): (RNAi) WBPaper00024925; (RNAi) WBPaper00005868; (RNAi) WBPaper00045573
- ceh-88: (RNAi) WBPaper00024925
- K02B2.6: (RNAi) WBPaper00025054
- C25H3.3: (RNAi) WBPaper00024925
- dpy-26: (RNAi) WBPaper00032450
- rnf-113: (RNAi) WBPaper00004403; (RNAi) WBPaper00006395; (RNAi) WBPaper00025054; 1 more
- pat-9: (RNAi) WBPaper00005654; (RNAi) WBPaper00006395; (RNAi) WBPaper00025054
- hum-1: (RNAi) WBPaper00044312
- fzr-1: (RNAi) WBPaper00024200; (RNAi) WBPaper00005137
- trd-1: (RNAi) WBPaper00004651; (RNAi) WBPaper00004403; (RNAi) WBPaper00005654; 2 more
- rad-54.L: (allele) WBPaper00056624
- rbm-28: (RNAi) WBPaper00024925
- mrpl-41: (RNAi) WBPaper00004651
- wsp-1: (RNAi) WBPaper00005843
- frk-1: (RNAi) WBPaper00026609; (RNAi) WBPaper00037107
- oma-1: (RNAi) WBPaper00027320
- F14B8.4: (RNAi) WBPaper00029258
- dsb-1: (RNAi) WBPaper00024925
- cec-5: (RNAi) WBPaper00005599
- iars-1 (Isoleucine--tRNA ligase, cytoplasmic): (RNAi) WBPaper00005654
- K09H11.16: (RNAi) WBPaper00025054
- Y80D3A.22: (allele) WBPaper00028578
- copa-1: (RNAi) WBPaper00004402; (RNAi) WBPaper00006395; (RNAi) WBPaper00024200
- emg-1: (RNAi) WBPaper00024925
- mrpl-32: (RNAi) WBPaper00004403; (RNAi) WBPaper00005654; (RNAi) WBPaper00025054
- strd-1: (RNAi) WBPaper00006395
- rps-5: (RNAi) WBPaper00025054
- vha-11: (RNAi) WBPaper00005654; (RNAi) WBPaper00006395; (RNAi) WBPaper00004341
- let-505: (allele) WBPaper00003985
- rpc-2 (DNA-directed RNA polymerase subunit beta): (RNAi) WBPaper00005654; (RNAi) WBPaper00006395
- mom-1 (Protein-serine O-palmitoleoyltransferase porcupine): (allele) WBPaper00002871
- gfat-2: (RNAi) WBPaper00005599; (RNAi) WBPaper00024497; (RNAi) WBPaper00029258; 1 more
- npp-2: (RNAi) WBPaper00004402; (RNAi) WBPaper00004651; (RNAi) WBPaper00005599; 8 more
- rnp-9: (RNAi) WBPaper00036244
- gly-12: (RNAi) WBPaper00004651
- B0280.9: (RNAi) WBPaper00005599
- tomm-20: (RNAi) WBPaper00025054
- let-19: (RNAi) WBPaper00025054; (RNAi) WBPaper00024228; (RNAi) WBPaper00031331; 1 more
- cox-5B: (RNAi) WBPaper00004402; (RNAi) WBPaper00006395; (RNAi) WBPaper00025054
- asg-2: (RNAi) WBPaper00024944
- slc-25A37: (RNAi) WBPaper00004651; (RNAi) WBPaper00005654; (RNAi) WBPaper00024497; 1 more
- hat-1: (RNAi) WBPaper00004651
- tba-1: (allele) WBPaper00067270; (RNAi) WBPaper00004402; (RNAi) WBPaper00006395; 1 more
- bcc-1: (RNAi) WBPaper00025054
- evl-14: (RNAi) WBPaper00004651; (RNAi) WBPaper00027135
- C03H5.10: (RNAi) WBPaper00004402; (RNAi) WBPaper00004540; (RNAi) WBPaper00025054
- mdt-31: (RNAi) WBPaper00025054; (RNAi) WBPaper00024925
- mlc-5: (RNAi) WBPaper00004403; (RNAi) WBPaper00005654; (RNAi) WBPaper00006395; 3 more
- klp-12: (RNAi) WBPaper00024200
- cct-8: (RNAi) WBPaper00005654; (RNAi) WBPaper00006395
- pbs-4: (allele) WBPaper00056554; (RNAi) WBPaper00004402; (RNAi) WBPaper00004540; 3 more
- F15A4.2: (RNAi) WBPaper00024925
- his-60: (RNAi) WBPaper00006395; (RNAi) WBPaper00025054
- bath-36: (RNAi) WBPaper00024925
- F46A9.12: (RNAi) WBPaper00027108; (RNAi) WBPaper00028381
- aakg-5: (RNAi) WBPaper00006395
- zfp-1: (RNAi) WBPaper00027756; (RNAi) WBPaper00005193; (RNAi) WBPaper00032409
- stip-1: (RNAi) WBPaper00005654; (RNAi) WBPaper00029258; (RNAi) WBPaper00032287; 1 more
- vha-17: (RNAi) WBPaper00006395; (RNAi) WBPaper00025054; (RNAi) WBPaper00026591
- tars-1: (RNAi) WBPaper00004651; (RNAi) WBPaper00005654; (RNAi) WBPaper00006395; 1 more
- maf-1: (RNAi) WBPaper00004651
- map-2: (RNAi) WBPaper00006395
- vit-4: (RNAi) WBPaper00005654
- dhgd-1: (allele) WBPaper00065272
- efn-4: (RNAi) WBPaper00027756
- rnr-1: (RNAi) WBPaper00004403; (RNAi) WBPaper00005599; (RNAi) WBPaper00005654; 2 more
- T05B11.7: (RNAi) WBPaper00032503
- pri-1: (RNAi) WBPaper00004403; (RNAi) WBPaper00005599; (RNAi) WBPaper00006395; 3 more
- let-44: (allele) WB:WBVar00088891
- ptr-4 (SSD domain-containing protein): (RNAi) WBPaper00004651
- clec-119: (RNAi) WBPaper00006395
- T10B11.8: (RNAi) WBPaper00024925
- gld-3: (RNAi) WBPaper00004651; (RNAi) WBPaper00005486
- K01A6.4: (RNAi) WBPaper00006395
- F23H11.5: (RNAi) WBPaper00005654; (RNAi) WBPaper00006395
- fat-7 (Delta(9)-fatty-acid desaturase fat-7): (RNAi) WBPaper00006395; (RNAi) WBPaper00031804; (RNAi) WBPaper00044312
- snr-5: (RNAi) WBPaper00004403; (RNAi) WBPaper00006395; (RNAi) WBPaper00032287; 1 more
- mdt-19: (RNAi) WBPaper00004403; (RNAi) WBPaper00024497; (RNAi) WBPaper00025054; 1 more
- tin-9.2: (RNAi) WBPaper00005599; (RNAi) WBPaper00024877
- linc-30 (ncRNA): (RNAi) WBPaper00006317
- sgk-1: (RNAi) WBPaper00024497; (RNAi) WBPaper00032251
- ilys-5: (RNAi) WBPaper00004651
- cdc-42: (RNAi) WBPaper00004654; (RNAi) WBPaper00004725; (RNAi) WBPaper00005654; 5 more
- pha-4: (RNAi) WBPaper00006395; (RNAi) WBPaper00025054; (RNAi) WBPaper00029058; 1 more
- cnt-2: (RNAi) WBPaper00024497; (RNAi) WBPaper00024925
- orc-1 (Origin recognition complex subunit 1): (RNAi) WBPaper00024925
- col-158: (RNAi) WBPaper00004651
- let-246: (allele) WB:WBVar00089023
- cyn-13: (RNAi) WBPaper00036244
- rars-1: (allele) WBPaper00032521; (RNAi) WBPaper00004403; (RNAi) WBPaper00005599; 2 more
- emb-4: (allele) WBPaper00028578; (RNAi) WBPaper00004651; (RNAi) WBPaper00005654; 3 more
- src-1: (RNAi) WBPaper00005681; (RNAi) WBPaper00025054; (RNAi) WBPaper00042062; 1 more
- ima-2: (RNAi) WBPaper00004402; (RNAi) WBPaper00005599; (RNAi) WBPaper00004769; 4 more
- nol-10: (RNAi) WBPaper00005599; (RNAi) WBPaper00006395
- apg-1: (RNAi) WBPaper00004402; (RNAi) WBPaper00004651; (RNAi) WBPaper00006395; 3 more
- Y111B2A.36: (RNAi) WBPaper00013412
- rpt-3: (RNAi) WBPaper00004403; (RNAi) WBPaper00005553; (RNAi) WBPaper00006395; 2 more
- mapk-15: (RNAi) WBPaper00024497
- rbr-2 (Lysine-specific demethylase rbr-2): (RNAi) WBPaper00031420
- let-339: (allele) WBPaper00001474
- pdcd-2: (RNAi) WBPaper00004651; (RNAi) WBPaper00004403; (RNAi) WBPaper00005654; 1 more
- mlh-1: (RNAi) WBPaper00037682
- T16G12.1: (RNAi) WBPaper00025054
- W02D9.2: (RNAi) WBPaper00025054
- unc-30: (allele) WBPaper00046510
- mrpl-42 (Large ribosomal subunit protein mL42): (RNAi) WBPaper00004651; (RNAi) WBPaper00005654; (RNAi) WBPaper00006395; 1 more
- nse-1: (RNAi) WBPaper00024925
- nyn-3: (RNAi) WBPaper00006395
- bub-1: (RNAi) WBPaper00004402; (RNAi) WBPaper00005599; (RNAi) WBPaper00006395; 6 more
- pat-6: (RNAi) WBPaper00006395; (RNAi) WBPaper00044312
- R05H5.3: (RNAi) WBPaper00004651; (RNAi) WBPaper00024497; (RNAi) WBPaper00025054
- inpp-1: (RNAi) WBPaper00024497
- duox-2: (RNAi) WBPaper00004402
- his-67: (RNAi) WBPaper00004402; (RNAi) WBPaper00006395; (RNAi) WBPaper00024497; 2 more
- R11D1.13 (DUF148 domain-containing protein): (RNAi) WBPaper00006395
- Y95D11A.1: (RNAi) WBPaper00024925; (RNAi) WBPaper00029258
- npp-8: (RNAi) WBPaper00005654; (RNAi) WBPaper00006395; (RNAi) WBPaper00025054; 2 more
- stl-1: (RNAi) WBPaper00029258
- snr-1: (RNAi) WBPaper00005654; (RNAi) WBPaper00025054; (RNAi) WBPaper00029258; 2 more
- ccr-4: (RNAi) WBPaper00006395
- fbxb-99: (RNAi) WBPaper00006395
- agt-2: (RNAi) WBPaper00006395
- snu-23: (RNAi) WBPaper00036244
- eme-1: (RNAi) WBPaper00024925
- aex-5: (RNAi) WBPaper00004402; (RNAi) WBPaper00006395; (RNAi) WBPaper00024497
- ceh-86: (RNAi) WBPaper00029258
- F10C1.8: (RNAi) WBPaper00024590
- par-5: (RNAi) WBPaper00005654; (RNAi) WBPaper00006395; (RNAi) WBPaper00024497; 3 more
- dnj-12: (RNAi) WBPaper00004402; (RNAi) WBPaper00025054
- C23H3.5: (RNAi) WBPaper00006395
- C09G4.4: (RNAi) WBPaper00005654; (RNAi) WBPaper00006395; (RNAi) WBPaper00025054; 1 more
- inx-16: (allele) WB:WBVar00250573
- grh-1: (RNAi) WBPaper00006395; (RNAi) WBPaper00025054; (RNAi) WBPaper00006017; 1 more
- cdk-8 (Cyclin-dependent kinase 8): (RNAi) WBPaper00027756; (RNAi) WBPaper00042082
- apr-1: (allele) WBPaper00037107; (RNAi) WBPaper00004651; (RNAi) WBPaper00006395; 8 more
- let-59: (allele) WB:WBVar00241750
- alg-1: (RNAi) WBPaper00004772
- F32D8.5: (RNAi) WBPaper00004651; (RNAi) WBPaper00025054
- bltp-3B: (allele) WB:WBVar00089029; (RNAi) WBPaper00028381
- xrn-1: (RNAi) WBPaper00004651; (RNAi) WBPaper00006308; (RNAi) WBPaper00026846
- mom-5: (allele) WBPaper00002871; (RNAi) WBPaper00006395; (RNAi) WBPaper00024497; 6 more
- let-244: (allele) WB:WBVar00089022
- tufm-2: (RNAi) WBPaper00004651; (RNAi) WBPaper00005599
- sem-4: (RNAi) WBPaper00056424
- tag-322 (uncharacterized protein): (RNAi) WBPaper00044312
- F09E5.8: (RNAi) WBPaper00006395
- eat-3: (allele) WBPaper00001709; (RNAi) WBPaper00005599; (RNAi) WBPaper00005654; 1 more
- unc-94: (RNAi) WBPaper00041277
- eef-1B.1: (RNAi) WBPaper00005654
- hrpa-1: (RNAi) WBPaper00024497; (RNAi) WBPaper00024925
- rad-7: (allele) WBPaper00000565
- cdc-26: (RNAi) WBPaper00004402; (RNAi) WBPaper00006395; (RNAi) WBPaper00024497; 2 more
- rab-14: (RNAi) WBPaper00044312
- his-21: (RNAi) WBPaper00006395; (RNAi) WBPaper00025054
- cdt-1: (RNAi) WBPaper00004402; (RNAi) WBPaper00006395; (RNAi) WBPaper00025054; 2 more
- ifa-3: (RNAi) WBPaper00004761; (RNAi) WBPaper00024590; (RNAi) WBPaper00006428
- mrps-23: (RNAi) WBPaper00005654; (RNAi) WBPaper00025054
- pgm-2: (RNAi) WBPaper00004403; (RNAi) WBPaper00025054
- srz-4: (RNAi) WBPaper00004402; (RNAi) WBPaper00024497
- fncm-1: (RNAi) WBPaper00005599; (RNAi) WBPaper00005486
- mrps-21: (RNAi) WBPaper00025054
- dpy-31: (RNAi) WBPaper00024637
- atg-18: (RNAi) WBPaper00027160
- his-1: (RNAi) WBPaper00006395; (RNAi) WBPaper00024497; (RNAi) WBPaper00025054; 1 more
- Y24D9A.9: (RNAi) WBPaper00025054
- rps-29: (RNAi) WBPaper00004403; (RNAi) WBPaper00006395
- Y71F9AL.12: (RNAi) WBPaper00004402; (RNAi) WBPaper00006395
- C32F10.8: (RNAi) WBPaper00036429
- epg-2: (RNAi) WBPaper00004402; (RNAi) WBPaper00006395; (RNAi) WBPaper00025054
- M04B2.4: (RNAi) WBPaper00024925
- nhx-4: (RNAi) WBPaper00025054
- rpl-27A: (RNAi) WBPaper00025054
- ceh-36: (allele) WBPaper00030973
- eak-6: (RNAi) WBPaper00005487
- cct-1 (T-complex protein 1 subunit alpha): (RNAi) WBPaper00004651; (RNAi) WBPaper00005654; (RNAi) WBPaper00006395
- vha-9: (RNAi) WBPaper00006395; (RNAi) WBPaper00046120
- unc-84 (Nuclear migration and anchoring protein unc-84): (RNAi) WBPaper00004651
- uaf-2: (RNAi) WBPaper00005654; (RNAi) WBPaper00029258; (RNAi) WBPaper00032287
- nxf-1: (RNAi) WBPaper00025054; (RNAi) WBPaper00006367; (RNAi) WBPaper00005960; 1 more
- rsp-5: (RNAi) WBPaper00024925; (RNAi) WBPaper00004261; (RNAi) WBPaper00036244
- npp-19: (allele) WB:WBVar00251705; (RNAi) WBPaper00004651; (RNAi) WBPaper00006395; 4 more
- pqn-59: (RNAi) WBPaper00006395; (RNAi) WBPaper00024925; (RNAi) WBPaper00044312
- let-32: (allele) WB:WBVar00089012
- bug-1: (RNAi) WBPaper00006395
- syf-1: (RNAi) WBPaper00004402; (RNAi) WBPaper00004651; (RNAi) WBPaper00005599; 5 more
- F10E9.5: (RNAi) WBPaper00024925
- mcm-7: (RNAi) WBPaper00005599; (RNAi) WBPaper00005654; (RNAi) WBPaper00006395; 3 more
- K08D12.3: (RNAi) WBPaper00006395; (RNAi) WBPaper00046691
- rpl-13A: (RNAi) WBPaper00025054
- eif-3.H: (RNAi) WBPaper00004402; (RNAi) WBPaper00006395; (RNAi) WBPaper00025054; 2 more
- npp-10: (RNAi) WBPaper00004651; (RNAi) WBPaper00004403; (RNAi) WBPaper00005654; 5 more
- kin-18: (RNAi) WBPaper00005599; (RNAi) WBPaper00005654; (RNAi) WBPaper00027135; 2 more
- rars-2: (RNAi) WBPaper00024925
- rde-1: (RNAi) WBPaper00005193
- linc-1: (RNAi) WBPaper00025054
- Y71F9AL.24: (RNAi) WBPaper00005603
- smg-6: (allele) WB:WBVar01473882
- C35D10.5: (RNAi) WBPaper00005654
- xpg-1: (RNAi) WBPaper00005599
- T05H4.15: (RNAi) WBPaper00029258
- F01G4.4: (RNAi) WBPaper00005599; (RNAi) WBPaper00036429
- F26E4.4: (RNAi) WBPaper00004402
- F54F2.14 (uncharacterized protein): (RNAi) WBPaper00032409
- sax-3: (allele) WBPaper00003665
- K02F6.7: (RNAi) WBPaper00005486
- ceh-18: (RNAi) WBPaper00027756
- eif-2Bgamma: (RNAi) WBPaper00005654; (RNAi) WBPaper00006395; (RNAi) WBPaper00025054
- fipp-1: (allele) WBPaper00046960; (RNAi) WBPaper00025054
- nlr-1: (allele) WB:WBVar00250996
- copz-1 (putative coatomer subunit zeta): (RNAi) WBPaper00005654; (RNAi) WBPaper00006395
- C15H11.11: (RNAi) WBPaper00004473
- ckr-1: (RNAi) WBPaper00024497
- mtm-3: (RNAi) WBPaper00027756; (RNAi) WBPaper00027135
- cpar-1: (RNAi) WBPaper00004403; (RNAi) WBPaper00005654; (RNAi) WBPaper00006395; 5 more
- lpd-7 (Pescadillo homolog): (RNAi) WBPaper00005654
- set-1: (allele) WBPaper00030864; (RNAi) WBPaper00005599; (RNAi) WBPaper00005352
- prx-14: (RNAi) WBPaper00024925
- col-84: (RNAi) WBPaper00025054
- F12A10.6: (RNAi) WBPaper00005654
- Y51H7C.41: (RNAi) WBPaper00005654; (RNAi) WBPaper00025054
- let-18: (allele) WB:WBVar00089046
- C49C3.6: (RNAi) WBPaper00024925
- F26E4.14: (RNAi) WBPaper00004402; (RNAi) WBPaper00006395; (RNAi) WBPaper00025054
- bir-2: (RNAi) WBPaper00004651; (RNAi) WBPaper00044312
- hop-1: (RNAi) WBPaper00005082; (RNAi) WBPaper00005903
- kcc-3 (Amino acid permease;Potassium/chloride cotransporter 3): (RNAi) WBPaper00004651
- rpl-23: (RNAi) WBPaper00004403; (RNAi) WBPaper00005654; (RNAi) WBPaper00025054
- let-317: (allele) WBPaper00001303
- ifp-1: (RNAi) WBPaper00024590
- unc-73: (allele) WB:WBVar00250208; (RNAi) WBPaper00004402; (RNAi) WBPaper00032941; 1 more
- blos-4: (RNAi) WBPaper00006395
- C49A9.9: (RNAi) WBPaper00025054
- cec-8: (RNAi) WBPaper00004403
- mrpl-40: (RNAi) WBPaper00005654; (RNAi) WBPaper00029258
- prps-1: (RNAi) WBPaper00004403; (RNAi) WBPaper00024497; (RNAi) WBPaper00025054
- ZK632.11: (RNAi) WBPaper00036244
- nos-2: (allele) WBPaper00003779; (RNAi) WBPaper00027724
- sgt-1: (RNAi) WBPaper00029258
- lin-23: (RNAi) WBPaper00005654; (RNAi) WBPaper00006395; (RNAi) WBPaper00025054; 1 more
- ctr-9: (RNAi) WBPaper00004651; (RNAi) WBPaper00004403; (RNAi) WBPaper00005599; 2 more
- gfat-1: (RNAi) WBPaper00005599; (RNAi) WBPaper00005654
- acin-1: (RNAi) WBPaper00005599
- cwn-1: (allele) WB:WBVar00089231; (RNAi) WBPaper00025190
- epg-4: (RNAi) WBPaper00006395
- ced-12: (allele) WBPaper00004897
- nprt-1: (RNAi) WBPaper00004651; (RNAi) WBPaper00029258
- Y71G12B.27: (RNAi) WBPaper00024200
- zipt-2.4: (RNAi) WBPaper00024925
- dpy-27 (Chromosome condensation protein dpy-27): (allele) WB:WBVar00252036; (RNAi) WBPaper00005599; (RNAi) WBPaper00032450
- glr-6: (RNAi) WBPaper00025054
- zfp-2: (RNAi) WBPaper00029258
- C33F10.8: (RNAi) WBPaper00004651; (RNAi) WBPaper00005654; (RNAi) WBPaper00006395
- pab-1: (RNAi) WBPaper00006395; (RNAi) WBPaper00026846; (RNAi) WBPaper00064339
- cdc-73: (RNAi) WBPaper00024497; (RNAi) WBPaper00024925; (RNAi) WBPaper00045133
- F49B2.6: (RNAi) WBPaper00006395
- T22H9.1: (RNAi) WBPaper00029258
- mrp-4: (RNAi) WBPaper00028447
- R144.18: (RNAi) WBPaper00029258
- Y71H2B.12: (RNAi) WBPaper00024497; (RNAi) WBPaper00025054; (RNAi) WBPaper00029258
- let-854: (allele) WB:WBVar00051412
- mex-3: (RNAi) WBPaper00004402; (RNAi) WBPaper00004540; (RNAi) WBPaper00006395; 6 more
- his-16: (RNAi) WBPaper00006395
- memb-2: (RNAi) WBPaper00005599
- dap-3: (RNAi) WBPaper00025054
- pbs-3: (RNAi) WBPaper00005654; (RNAi) WBPaper00006395; (RNAi) WBPaper00025054
- mdt-21: (RNAi) WBPaper00042082
- ubc-18: (RNAi) WBPaper00027756
- his-66: (RNAi) WBPaper00024497; (RNAi) WBPaper00025054; (RNAi) WBPaper00029258
- tsg-101: (RNAi) WBPaper00025054; (RNAi) WBPaper00031035; (RNAi) WBPaper00026641
- snr-2: (RNAi) WBPaper00004402; (RNAi) WBPaper00006395; (RNAi) WBPaper00029258; 1 more
- frg-1: (RNAi) WBPaper00036244
- oma-2 (CCCH-type zinc finger protein oma-2): (RNAi) WBPaper00027320
- swd-2.2: (RNAi) WBPaper00029258
- mrps-34: (RNAi) WBPaper00004651; (RNAi) WBPaper00005654
- rib-1: (allele) WBPaper00029050
- marc-3: (RNAi) WBPaper00005599
- uaf-1: (allele) WBPaper00035439; (RNAi) WBPaper00025054; (RNAi) WBPaper00029258; 2 more
- smu-2: (RNAi) WBPaper00036244
- dnc-2: (RNAi) WBPaper00004403; (RNAi) WBPaper00025054; (RNAi) WBPaper00024200; 1 more
- mbk-1: (RNAi) WBPaper00032251
- vha-6: (RNAi) WBPaper00005654
- CC4.4: (allele) WBPaper00042427
- F32B5.9: (RNAi) WBPaper00004402; (RNAi) WBPaper00006379
- F57B9.3: (RNAi) WBPaper00004403; (RNAi) WBPaper00006395; (RNAi) WBPaper00025054; 1 more
- ucr-11: (RNAi) WBPaper00025054
- ccb-1: (allele) WBPaper00003985
- isw-1: (RNAi) WBPaper00005654
- dpy-23: (RNAi) WBPaper00024200; (RNAi) WBPaper00004187
- let-857: (allele) WB:WBVar00051457
- C50B8.4: (RNAi) WBPaper00036429
- cab-1: (RNAi) WBPaper00029258
- cpt-2: (RNAi) WBPaper00029258
- fars-3: (RNAi) WBPaper00005654; (RNAi) WBPaper00006395
- mys-1: (RNAi) WBPaper00027756
- tyms-1: (allele) WBPaper00046507; (allele) WB:WBVar00087771; (RNAi) WBPaper00024497; 5 more
- Y6B3B.15: (RNAi) WBPaper00025054
- mes-4: (RNAi) WBPaper00005193
- npp-12 (BIG2 domain-containing protein): (RNAi) WBPaper00004651; (RNAi) WBPaper00005599; (RNAi) WBPaper00006126; 2 more
- bli-4: (allele) WBPaper00003985; (RNAi) WBPaper00006395
- tni-1: (RNAi) WBPaper00025054
- arl-8: (allele) WBPaper00036285; (RNAi) WBPaper00025054; (RNAi) WBPaper00024925
- pbrm-1: (RNAi) WBPaper00027756; (RNAi) WBPaper00027135; (RNAi) WBPaper00040473
- atp-3: (RNAi) WBPaper00004402; (RNAi) WBPaper00006395
- drl-1: (RNAi) WBPaper00005654
- his-63: (RNAi) WBPaper00006395; (RNAi) WBPaper00025054
- tofu-5: (RNAi) WBPaper00005599
- bbs-4: (RNAi) WBPaper00004403; (RNAi) WBPaper00025054
- cep-1: (allele) WBPaper00004919; (RNAi) WBPaper00004919
- his-34: (RNAi) WBPaper00006395
- end-3: (allele) WBPaper00038341
- ddx-10: (RNAi) WBPaper00024925; (RNAi) WBPaper00064339
- his-20: (RNAi) WBPaper00006395; (RNAi) WBPaper00025054
- F22D6.16: (RNAi) WBPaper00024925; (RNAi) WBPaper00029258
- nol-16: (RNAi) WBPaper00024925
- T26G10.1: (RNAi) WBPaper00005654; (RNAi) WBPaper00025054
- cdc-25.1: (RNAi) WBPaper00005260; (RNAi) WBPaper00006395; (RNAi) WBPaper00025054; 4 more
- rpl-27: (RNAi) WBPaper00024497; (RNAi) WBPaper00064339
- gon-2: (RNAi) WBPaper00064339
- Y116A8C.33: (RNAi) WBPaper00036244
- luc-7L: (RNAi) WBPaper00036244
- ins-33: (RNAi) WBPaper00004402
- lex-1: (RNAi) WBPaper00005599
- F07C6.4: (RNAi) WBPaper00024925
- mrps-25 (Small ribosomal subunit protein mS25): (RNAi) WBPaper00025054
- abtm-1: (RNAi) WBPaper00025054
- nipi-3: (RNAi) WBPaper00027756
- his-10: (RNAi) WBPaper00006395
- F36G9.3: (RNAi) WBPaper00024497
- mcm-2: (RNAi) WBPaper00005654; (RNAi) WBPaper00006395; (RNAi) WBPaper00025054; 2 more
- aspm-1: (RNAi) WBPaper00004402; (RNAi) WBPaper00005599; (RNAi) WBPaper00006395; 4 more
- inx-9: (RNAi) WBPaper00006395; (RNAi) WBPaper00025054
- dnj-22: (RNAi) WBPaper00024497
- gpd-2: (RNAi) WBPaper00044312
- tin-10: (RNAi) WBPaper00025054; (RNAi) WBPaper00024877
- act-3: (RNAi) WBPaper00025054; (RNAi) WBPaper00024200; (RNAi) WBPaper00030943
- Y48A6C.10: (allele) WB:WBVar00250774
- Y62E10A.13: (RNAi) WBPaper00029058
- T14B4.3: (RNAi) WBPaper00005654; (RNAi) WBPaper00006395
- cdc-5L: (RNAi) WBPaper00004402; (RNAi) WBPaper00004651; (RNAi) WBPaper00005599; 7 more
- npl-4.2: (RNAi) WBPaper00005599; (RNAi) WBPaper00005654; (RNAi) WBPaper00006395; 2 more
- sdz-38: (RNAi) WBPaper00025054
- ndua-2: (RNAi) WBPaper00025054
- col-48: (RNAi) WBPaper00024925; (RNAi) WBPaper00024200
- pfd-1: (RNAi) WBPaper00004651; (RNAi) WBPaper00005654; (RNAi) WBPaper00006395; 2 more

Phenotype: embryonic lethal
Animals die during embryonic development. In C. elegans, often assayed as refractile eggs that fail to hatch; when applied to large-scale RNAi screens in C. elegans, more than 10% of embryos die.
Identifier: WBPhenotype:0000050
Parent terms: is a lethal; is a embryonic development variant
Child terms with annotated genes: maternal effect lethal emb (193); paralyzed arrested elongation two fold (27); failure to hatch (61); cytokinesis variant emb (286); embryonic lethal late emb (75); early embryonic lethal (1135); embryonic cell patterning variant (4)
